GO term: atrial septum primum morphogenesis
Species: Homo sapiens
Database: Gene Ontology annotations
Description: The process in which anatomical structure of an atrial septum primum is generated and organized.
Identifier: GO:0003289
Parent terms: is a atrial septum morphogenesis; part of septum primum development
Aspect: biological process
Evidence codes: IEA electronic annotation; IMP mutant phenotype; ISS sequence or structural similarity

Genes annotated directly (4):
- ACVR1 (activin A receptor type 1): involved in, IMP PMID:19506109; ISS; IEA
- GATA4 (GATA binding protein 4): involved in, ISS; IEA
- SOX4 (SRY-box transcription factor 4): involved in, ISS; IEA
- TGFB2 (transforming growth factor beta 2): involved in, ISS; IEA
